microRNA set: COL21A1
Species: Homo sapiens
Database: miEAA, NPInter mature

microRNAs (40):
hsa-miR-10a-3p, hsa-miR-1252-5p, hsa-miR-1272, hsa-miR-1298-5p, hsa-miR-130a-3p, hsa-miR-151a-3p, hsa-miR-188-3p, hsa-miR-19a-3p, hsa-miR-19b-1-5p, hsa-miR-19b-2-5p, hsa-miR-200a-3p, hsa-miR-200b-3p, hsa-miR-200b-5p, hsa-miR-200c-3p, hsa-miR-205-5p, hsa-miR-2052, hsa-miR-216b-5p, hsa-miR-223-3p, hsa-miR-224-3p, hsa-miR-23a-3p, hsa-miR-23b-3p, hsa-miR-23c, hsa-miR-27a-3p, hsa-miR-329-3p, hsa-miR-338-3p,
hsa-miR-362-5p, hsa-miR-376a-3p, hsa-miR-376b-3p, hsa-miR-376c-3p, hsa-miR-382-5p, hsa-miR-384, hsa-miR-4261, hsa-miR-429, hsa-miR-4307, hsa-miR-493-5p, hsa-miR-494-3p, hsa-miR-501-3p, hsa-miR-556-3p, hsa-miR-6866-3p, hsa-miR-888-3p
